Influenza A virus (A/Hong Kong/1/1968(H3N2)): curated Gene Ontology annotations
Source: UniProt-GOA
Evidence codes: ISS sequence or structural similarity

host cell cytoplasm (cellular component, GO:0030430)
- PA (Protein PA-X): located in, ISS

host cell nucleus (cellular component, GO:0042025)
- PA: located in, ISS
